microRNA set: Atp8b1
Species: Mus musculus
Database: miEAA, miRTarBase mature

microRNAs (11):
mmu-miR-297b-3p, mmu-miR-466d-3p, mmu-miR-669m-3p, mmu-miR-411-5p, mmu-miR-466n-3p, mmu-miR-323-3p, mmu-miR-345-3p, mmu-miR-466a-3p, mmu-miR-467g, mmu-miR-669f-3p, mmu-miR-466e-3p
